# MP:0005343 increased circulating aspartate transaminase level

Organism: Mus musculus
Source: Enrichr library MGI Mammalian Phenotype 2017
Set type: genes associated with a phenotype

Genes (56):
- Cisd2 (CDGSH iron sulfur domain 2)
- Uaca (uveal autoantigen with coiled-coil domains and ankyrin repeats)
- Hnf1a (HNF1 homeobox A)
- Prkcz (protein kinase C, zeta)
- Nr0b2 (nuclear receptor subfamily 0, group B, member 2)
- Glmp (glycosylated lysosomal membrane protein)
- Sod2 (superoxide dismutase 2, mitochondrial)
- Abcb4 (ATP-binding cassette, sub-family B member 4)
- Cd33 (CD33 molecule)
- Cebpa (CCAAT/enhancer binding protein alpha)
- Oma1 (OMA1 zinc metallopeptidase)
- Fah (fumarylacetoacetate hydrolase)
- Lepr (leptin receptor)
- Pi4k2a (phosphatidylinositol 4-kinase type 2 alpha)
- Nr1h4 (nuclear receptor subfamily 1, group H, member 4)
- Srxn1 (sulfiredoxin 1 homolog (S. cerevisiae))
- Rab27a (RAB27A, member RAS oncogene family)
- Bcr (BCR activator of RhoGEF and GTPase)
- Tulp3 (TUB like protein 3)
- Trmo (tRNA methyltransferase O)
- Pon3 (paraoxonase 3)
- Inhbb (inhibin beta-B)
- Cyp1a1 (cytochrome P450, family 1, subfamily a, polypeptide 1)
- Bpnt1 (3'(2'), 5'-bisphosphate nucleotidase 1)
- Crh (corticotropin releasing hormone)
- Hnrnpd (heterogeneous nuclear ribonucleoprotein D)
- Slc30a8 (solute carrier family 30 (zinc transporter), member 8)
- Ap3s2 (adaptor-related protein complex 3, sigma 2 subunit)
- Nr1h3 (nuclear receptor subfamily 1, group H, member 3)
- Lrp6 (low density lipoprotein receptor-related protein 6)
- Dnm1l (dynamin 1-like)
- Vcf1 (VCP nuclear cofactor family member 1)
- Ano10 (anoctamin 10)
- Rdx (radixin)
- Cth (cystathionine gamma lyase)
- Abcb11 (ATP-binding cassette, sub-family B member 11)
- Atp8b1 (ATPase, class I, type 8B, member 1)
- Stx11 (syntaxin 11)
- Pparg (peroxisome proliferator activated receptor gamma)
- Kpna1 (karyopherin subunit alpha 1)
- Lrrk1 (leucine-rich repeat kinase 1)
- Bbs5 (Bardet-Biedl syndrome 5)
- Zbtb20 (zinc finger and BTB domain containing 20)
- Il6ra (interleukin 6 receptor, alpha)
- Ank1 (ankyrin 1, erythroid)
- Gsta4 (glutathione S-transferase, alpha 4)
- Gpat3 (glycerol-3-phosphate acyltransferase 3)
- Zdhhc13 (zinc finger, DHHC domain containing 13)
- Atxn3 (ataxin 3)
- Lif (leukemia inhibitory factor)
- Bmal1 (basic helix-loop-helix ARNT like 1)
- Iqgap2 (IQ motif containing GTPase activating protein 2)
- Agl (amylo-1,6-glucosidase, 4-alpha-glucanotransferase)
- Pip4k2c (phosphatidylinositol-5-phosphate 4-kinase, type II, gamma)
- Polb (polymerase (DNA directed), beta)
- Zmpste24 (zinc metallopeptidase, STE24)
